Organism: Homo sapiens
Source: Harmonizome dataset HMDB Metabolites of Enzymes
Set type: metabolite
Association: protein-metabolite associations by manual literature curation
Measurement: association by literature curation

Genes (34):
- APOA1 (apolipoprotein A1)
- APOA4 (apolipoprotein A4)
- APOA5 (apolipoprotein A5)
- APOB (apolipoprotein B)
- APOC3 (apolipoprotein C3)
- APOE (apolipoprotein E)
- CD36 (CD36 molecule (CD36 blood group))
- CEL (carboxyl ester lipase)
- CES1 (carboxylesterase 1)
- CETP (cholesteryl ester transfer protein)
- CPT1A (carnitine palmitoyltransferase 1A)
- CPT1B (carnitine palmitoyltransferase 1B)
- CPT2 (carnitine palmitoyltransferase 2)
- DGAT1 (diacylglycerol O-acyltransferase 1)
- DGAT2 (diacylglycerol O-acyltransferase 2)
- LIPA (lipase A, lysosomal acid type)
- LIPC (lipase C, hepatic type)
- LIPE (lipase E, hormone sensitive type)
- LIPF (lipase F, gastric type)
- LIPG (lipase G, endothelial type)
- LPL (lipoprotein lipase)
- MGLL (monoglyceride lipase)
- MOGAT1 (monoacylglycerol O-acyltransferase 1)
- MOGAT2 (monoacylglycerol O-acyltransferase 2)
- MOGAT3 (monoacylglycerol O-acyltransferase 3)
- MTTP (microsomal triglyceride transfer protein)
- P4HB (prolyl 4-hydroxylase subunit beta)
- PLB1 (phospholipase B1)
- PNLIP (pancreatic lipase)
- PNLIPRP1 (pancreatic lipase related protein 1)
- PNLIPRP2 (pancreatic lipase related protein 2 (gene/pseudogene))
- PNPLA3 (patatin like domain 3, 1-acylglycerol-3-phosphate O-acyltransferase)
- PNPLA4 (patatin like domain 4, phospholipase and triacylglycerol lipase)
- SLC27A1 (solute carrier family 27 member 1)

Gene list: TG(22:6(4Z,7Z,10Z,13Z,16Z,19Z)/20:3(5Z,8Z,11Z)/22:6(4Z,7Z,10Z,13Z,16Z,19Z))
Link: http://www.hmdb.ca/metabolites/HMDB55917
